BCL2L11
Homo sapiens, miEAA, miRTarBase mature

microRNAs (121):
hsa-miR-181b-5p hsa-miR-19a-3p hsa-miR-4502 hsa-miR-3192-3p hsa-miR-599 hsa-miR-17-5p hsa-miR-222-3p hsa-miR-1207-5p hsa-miR-6778-5p hsa-miR-5692a hsa-miR-20b-5p hsa-miR-92b-3p hsa-miR-423-3p hsa-miR-494-3p hsa-miR-4517 hsa-miR-3161 hsa-miR-708-3p hsa-miR-214-3p hsa-miR-429 hsa-miR-4424 hsa-miR-195-5p hsa-miR-9-5p hsa-miR-4760-3p hsa-miR-4460 hsa-miR-106a-5p
hsa-miR-1266-5p hsa-miR-8085 hsa-miR-30c-2-3p hsa-miR-105-5p hsa-miR-519d-3p hsa-miR-339-5p hsa-miR-4762-3p hsa-miR-10a-5p hsa-miR-5583-3p hsa-miR-499a-5p hsa-miR-375-3p hsa-miR-101-3p hsa-miR-569 hsa-miR-6508-5p hsa-miR-144-3p hsa-miR-3942-3p hsa-miR-367-3p hsa-miR-4763-3p hsa-miR-125b-2-3p hsa-miR-208b-3p hsa-miR-30c-1-3p hsa-miR-10b-5p hsa-miR-6792-5p hsa-miR-655-3p hsa-miR-30a-3p
hsa-miR-187-5p hsa-miR-181a-5p hsa-miR-208a-3p hsa-miR-6874-3p hsa-miR-19b-3p hsa-miR-8063 hsa-miR-488-3p hsa-miR-4745-5p hsa-miR-2053 hsa-miR-7853-5p hsa-miR-30d-3p hsa-miR-5589-5p hsa-miR-374c-5p hsa-miR-3688-5p hsa-miR-3617-5p hsa-miR-363-3p hsa-miR-301b-3p hsa-miR-504-5p hsa-miR-4275 hsa-miR-301a-3p hsa-miR-8064 hsa-miR-4518 hsa-miR-4653-3p hsa-miR-192-5p hsa-miR-570-3p
hsa-miR-92a-3p hsa-miR-148b-5p hsa-miR-24-3p hsa-miR-5587-5p hsa-miR-200c-3p hsa-miR-6718-5p hsa-let-7a-5p hsa-miR-200b-3p hsa-miR-1233-5p hsa-miR-5003-3p hsa-miR-4524a-3p hsa-miR-548ah-5p hsa-miR-6788-5p hsa-miR-8057 hsa-miR-4796-3p hsa-miR-25-3p hsa-miR-30e-3p hsa-miR-92b-5p hsa-miR-4698 hsa-miR-548v hsa-miR-221-3p hsa-miR-106b-5p hsa-miR-7848-3p hsa-miR-4481 hsa-miR-3120-3p
hsa-miR-340-5p hsa-miR-641 hsa-miR-3609 hsa-miR-148a-3p hsa-miR-4284 hsa-miR-92a-2-5p hsa-miR-8067 hsa-miR-6878-5p hsa-miR-32-5p hsa-miR-34a-5p hsa-miR-4524b-3p hsa-miR-4433a-3p hsa-miR-3664-3p hsa-miR-16-1-3p hsa-miR-140-5p hsa-miR-526b-3p hsa-miR-93-5p hsa-miR-20a-5p hsa-miR-203b-5p hsa-miR-215-5p hsa-miR-6731-5p
